aromatase deficiency
Homo sapiens, GenCC gene-disease validity submissions

Identifier: MONDO:0013301

Genes (1):
- CYP19A1 (cytochrome P450 family 19 subfamily A member 1): definitive (autosomal recessive, Ambry Genetics); strong (autosomal recessive, Labcorp Genetics (formerly Invitae)) PMID:10566648 PMID:14602738; supportive (autosomal recessive, Orphanet) PMID:21521281; definitive (autosomal recessive, Natera)
